Organism: Homo sapiens
Source: Harmonizome dataset GO Cellular Component Annotations
Set type: cellular component
Association: gene-cellular component associations from curated gene annotations
Measurement: association by literature curation

Genes (9):
TMEM229A, AQP1, LMAN1, PI4K2A, AXL, BICD1, C4BPA, GBP2, C4BPB

Gene set: other organism part
Any constituent part of a secondary organism with which the first organism is interacting. (Gene Ontology, GO_0044217)
Link: http://amigo.geneontology.org/amigo/term/GO:0044217
